Organism: Homo sapiens
Source: Rat Genome Database Pathway Ontology annotations
Evidence codes: EXP inferred from experiment

Genes annotated directly: EXP from SMPDB (30):
ATP1B2, CHRNB2, SLC6A2, CACNB1, ATP1A4, GRIN1, GRIN3A, GRIN2A, SCN10A, CACNA1A, POMC, ATP1B3, KCND2, ATP1A2, ATP1A1, OPRM1, CACNA2D2, CHRNA4, ADRA1A, HTR1A, SLC6A3, PCSK2, KCNIP2, SLC6A4, SCN1B,
ATP1B4, DRD1, ATP1B1, ATP1A3, FXYD2

Pathway: diphenoxylate pharmacodynamics pathway
The pathway of diphenoxylate-target interaction and of the biochemical or physiological responses to drug. Diphenoxylate is used for the treatment of diarrhea. Genetic variations can cause differences in the response of the organism to the drug.
Identifier: PW:0002572
Parent terms: is a diphenoxylate drug pathway
